thioguanine
Homo sapiens, DrugCentral

Targets (9):
- ABCC4 (ATP binding cassette subfamily C member 4 (PEL blood group)): transporter
- ABCC5 (ATP binding cassette subfamily C member 5): transporter
- ADORA3 (adenosine A3 receptor): pKi 4.912; gpcr
- HPRT1 (hypoxanthine phosphoribosyltransferase 1): enzyme
- IMPDH1 (inosine monophosphate dehydrogenase 1): inhibitor; mechanism of action; enzyme
- IMPDH2 (inosine monophosphate dehydrogenase 2): inhibitor; mechanism of action; enzyme
- MAPK3 (mitogen-activated protein kinase 3): pIC50 5.258; kinase
- PTGS1 (prostaglandin-endoperoxide synthase 1): pIC50 6.221; enzyme
- XDH (xanthine dehydrogenase): pIC50 4.03; enzyme
